CHRYSENE
Homo sapiens, DSigDB

Evidence: PubChem bioassay activity

Targets (2):
- NFE2L2 (NFE2 like bZIP transcription factor 2): Potency 4.3277 uM; Ratio Potency (uM) 23.903 uM; Potency 24.8382 uM
- AHR (aryl hydrocarbon receptor): AhR Potency (uM) 4.41692 uM; Potency 11.2202 uM
